# positive regulation of cell proliferation involved in heart morphogenesis

Organism: Homo sapiens
Source: Gene Ontology annotations
Aspect: biological process
Evidence codes: IEA electronic annotation; ISS sequence or structural similarity

Any process that activates or increases the frequency, rate or extent of cell proliferation involved in heart morphogenesis.

Genes annotated directly (4):
- BMP10 (bone morphogenetic protein 10): involved in, ISS; IEA
- NACA (nascent polypeptide associated complex subunit alpha): involved in, ISS
- RBPJ (recombination signal binding protein for immunoglobulin kappa J region): involved in, ISS; IEA
- SMAD4 (SMAD family member 4): involved in, ISS (part of atrioventricular valve formation; part of endocardial cushion development); IEA

Further genes annotated to more specific terms (1):
PIM1

Identifier: GO:2000138
Parent terms: is a positive regulation of cell population proliferation; is a regulation of cell proliferation involved in heart morphogenesis
Regulates: positively regulates cell proliferation involved in heart morphogenesis
Child terms with annotated genes: positive regulation of cardioblast proliferation (1)
